GO term: detection of chemical stimulus involved in sensory perception of smell
Species: Caenorhabditis elegans
Database: Gene Ontology annotations
Description: The series of events involved in the perception of smell in which an olfactory chemical stimulus is received and converted into a molecular signal.
Identifier: GO:0050911
Synonyms: perception of smell, detection of chemical stimulus; perception of smell, sensory detection of chemical stimulus; perception of smell, sensory transduction of chemical stimulus; sensory detection of chemical stimulus during perception of smell; sensory detection of scent; sensory detection of smell
Parent terms: is a detection of chemical stimulus involved in sensory perception; part of sensory perception of smell
Aspect: biological process
Evidence codes: IBA biological aspect of ancestor; IEA electronic annotation; IMP mutant phenotype

Genes annotated directly (1):
- sra-13 (Serpentine receptor class alpha-13): involved in, IMP PMID:12736202; IBA

Genes annotated directly: involved in, IEA (161):
str-177, str-156, str-236, str-141, str-102, str-114, str-264, str-238, str-145, str-148, str-151, str-256, str-214, str-162, str-109, str-196, str-253, str-129, str-1, str-115, str-230, str-166, str-144, str-250, C55A1.1,
str-185, str-119, str-135, str-146, Y45G12C.10, str-244, str-204, str-84, str-227, str-200, str-267, str-226, str-257, str-172, str-220, str-77, str-139, F10A3.12, srx-97, str-90, str-173, str-111, str-125, odr-10, str-79,
str-83, str-113, C06B3.1, str-2, W08G11.5, str-171, str-170, str-88, str-160, str-193, str-211, str-198, str-93, Y6E2A.1, str-229, str-153, str-233, Y37H2C.4, str-228, str-118, str-180, str-158, str-78, str-225, str-249,
str-112, str-143, str-260, str-85, str-96, str-258, Y9C9A.5, str-164, str-246, str-161, str-231, str-94, str-103, K05D4.9, K10C9.4, str-245, str-263, str-86, str-124, str-108, str-138, T06C12.11, glr-7, str-205, str-221,
str-209, str-199, str-268, str-175, str-81, str-190, str-188, str-261, str-247, str-121, str-182, str-240, str-87, str-89, str-150, str-207, str-181, str-243, str-254, str-140, str-106, str-149, str-120, str-232, str-208,
Y19D10A.1, str-136, C03H5.9, str-154, F59A1.15, str-262, C03H5.7, str-134, str-178, str-165, R10E8.5, str-82, str-222, str-116, str-3, str-99, str-217, str-252, str-168, str-163, str-130, str-206, Y19D10A.2, str-248, str-159,
str-187, Y45G12C.6, str-155, str-169, str-97, str-101, str-131, str-174, str-123, str-255, str-92

Genes annotated directly: involved in, IBA (25):
- K11E4.6 (G_PROTEIN_RECEP_F1_2 domain-containing protein)
- sra-1 (Serpentine receptor class alpha-1)
- sra-10 (Serpentine receptor class alpha-10)
- sra-11 (Serpentine receptor class alpha-11)
- sra-12 (Serpentine receptor class alpha-12)
- sra-14 (G protein-coupled receptor)
- sra-2 (Serpentine receptor class alpha-2)
- sra-3 (Serpentine receptor class alpha-3)
- sra-32 (Serpentine receptor class alpha-32)
- sra-33 (Serpentine receptor class alpha-33)
- sra-34 (Serpentine receptor class alpha-34)
- sra-35 (Serpentine Receptor, class T)
- sra-36 (G_PROTEIN_RECEP_F1_2 domain-containing protein)
- sra-37 (G_PROTEIN_RECEP_F1_2 domain-containing protein)
- sra-38 (Serpentine Receptor, class A (alpha))
- sra-39 (Serpentine receptor class alpha-39)
- sra-4 (Serpentine receptor class alpha-4)
- sra-6 (Serpentine receptor class alpha-6)
- sra-7 (Serpentine receptor class alpha-7)
- sra-8 (Serpentine receptor class alpha-8)
- sra-9 (Serpentine receptor class alpha-9)
- srb-18 (Serpentine receptor class beta-18)
- srb-19 (G_PROTEIN_RECEP_F1_2 domain-containing protein)
- Y105C5B.8 (G protein-coupled receptor)
- Y57G11C.46 (Serpentine Receptor, class T)
